Organism: Homo sapiens
Source: Enrichr library Rare Diseases AutoRIF Gene Lists
Set type: genes associated with a disease
Resource: https://amp.pharm.mssm.edu/geneshot/

Genes (73):
- DTNB (dystrobrevin beta)
- BMP5 (bone morphogenetic protein 5)
- PDGFRB (platelet derived growth factor receptor beta)
- LCK (LCK proto-oncogene, Src family tyrosine kinase)
- GAPDH (glyceraldehyde-3-phosphate dehydrogenase)
- ICAM1 (intercellular adhesion molecule 1)
- NDUFS2 (NADH:ubiquinone oxidoreductase core subunit S2)
- CYP2C19 (cytochrome P450 family 2 subfamily C member 19)
- HLA-DQA1 (major histocompatibility complex, class II, DQ alpha 1)
- NFE2L2 (NFE2 like bZIP transcription factor 2)
- GPX1 (glutathione peroxidase 1)
- TCF7 (transcription factor 7)
- SSBP1 (single stranded DNA binding protein 1)
- IDH2 (isocitrate dehydrogenase (NADP(+)) 2)
- CASP3 (caspase 3)
- CASP9 (caspase 9)
- TXNRD2 (thioredoxin reductase 2)
- STAT3 (signal transducer and activator of transcription 3)
- AHR (aryl hydrocarbon receptor)
- CYP1A1 (cytochrome P450 family 1 subfamily A member 1)
- GADD45A (growth arrest and DNA damage inducible alpha)
- GAL (galanin and GMAP prepropeptide)
- TGFB1 (transforming growth factor beta 1)
- HIF1A (hypoxia inducible factor 1 subunit alpha)
- ARC (activity regulated cytoskeleton associated protein)
- CASP1 (caspase 1)
- TLR2 (toll like receptor 2)
- CYP1A2 (cytochrome P450 family 1 subfamily A member 2)
- PGC (progastricsin)
- VAV2 (vav guanine nucleotide exchange factor 2)
- HLA-DRB1 (major histocompatibility complex, class II, DR beta 1)
- CA3 (carbonic anhydrase 3)
- C3 (complement C3)
- PPARGC1A (PPARG coactivator 1 alpha)
- DDIT3 (DNA damage inducible transcript 3)
- TNFSF15 (TNF superfamily member 15)
- BAX (BCL2 associated X, apoptosis regulator)
- CD4 (CD4 molecule)
- CA2 (carbonic anhydrase 2)
- RELA (RELA proto-oncogene, NF-kB subunit)
- SELP (selectin P)
- IDH3A (isocitrate dehydrogenase (NAD(+)) 3 catalytic subunit alpha)
- CASP8 (caspase 8)
- PTGER2 (prostaglandin E receptor 2)
- NAV1 (neuron navigator 1)
- BLM (BLM RecQ like helicase)
- TERT (telomerase reverse transcriptase)
- LGALS3BP (galectin 3 binding protein)
- CCL23 (C-C motif chemokine ligand 23)
- LPO (lactoperoxidase)
- REN (renin)
- MAPK1 (mitogen-activated protein kinase 1)
- HLA-DOA (major histocompatibility complex, class II, DO alpha)
- ARHGEF1 (Rho guanine nucleotide exchange factor 1)
- NLRP3 (NLR family pyrin domain containing 3)
- PIP (prolactin induced protein)
- HEBP1 (heme binding protein 1)
- GAN (gigaxonin)
- MAL (mal, T cell differentiation protein (MAL blood group))
- BCL2L1 (BCL2 like 1)
- SUN5 (Sad1 and UNC84 domain containing 5)
- PZP (PZP alpha-2-macroglobulin like)
- ADAMTS8 (ADAM metallopeptidase with thrombospondin type 1 motif 8)
- PARP1 (poly(ADP-ribose) polymerase 1)
- KIT (KIT proto-oncogene, receptor tyrosine kinase)
- HNF1A (HNF1 homeobox A)
- HLA-DRA (major histocompatibility complex, class II, DR alpha)
- CCN2 (cellular communication network factor 2)
- MARCO (macrophage receptor with collagenous structure)
- DNMT1 (DNA methyltransferase 1)
- BMP7 (bone morphogenetic protein 7)
- SCN5A (sodium voltage-gated channel alpha subunit 5)
- CALR (calreticulin)

Gene list: Keshan disease
